Organism: Drosophila melanogaster
Source: Gene Ontology annotations
Aspect: biological process
Evidence codes: IMP mutant phenotype

Genes annotated directly (1):
- Tgs1 (Trimethylguanosine synthase 1): involved in, IMP PMID:19240120

Further genes annotated to more specific terms (5):
- aft (adrift)
- CG13807 (uncharacterized protein)
- Cmtr1 (Cap methyltransferase 1)
- mRNA-cap (mRNA-capping-enzyme)
- Rnmt (RNA guanine-7 methyltransferase)

GO term: 7-methylguanosine RNA capping
The sequence of enzymatic reactions by which the RNA 5' cap structure, an inverted 7-methylguanosine linked via a 5'-5' triphosphate bridge (m7G(5')ppp(5')X) to the first transcribed residue, is added to a nascent transcript. Additional methylation can occur on the ribose sugars of the first and second nucleotides adjacent to the m7G nRNA cap. These methylations are often referred to as N6,2'-O-dimethyladenosine (m6,2A) and N6,2'-O-dimethylguanosine (m6,2G), respectively.
Identifier: GO:0009452
Synonyms: m(7)G RNA capping
Parent terms: is a RNA capping
Child terms with annotated genes: 7-methylguanosine mRNA capping (5); RNA 5'-cap (guanine-N7)-methylation (2)
